Organism: Rattus norvegicus
Source: Rat Genome Database disease ontology annotations
Evidence codes: IAGP association of genotype and phenotype; IDA direct assay; IEP expression pattern; ISO sequence orthology

Genes annotated directly (7):
- Agps (alkylglycerone phosphate synthase): IDA PMID:7407223
- Kras (KRAS proto-oncogene, GTPase): IAGP PMID:11295286
- Nras (NRAS proto-oncogene, GTPase): IAGP PMID:11295286
- Alb (albumin): ISO PMID:1900492
- Slc6a14 (solute carrier family 6 member 14): IEP PMID:17006743
- Epo (erythropoietin): ISO from CTD PMID:9743294
- Ifng (interferon gamma): treatment, ISO PMID:2119881

Further genes annotated to more specific terms (2):
- Dpyd (dihydropyrimidine dehydrogenase)
- Rhob (ras homolog family member B)

Disease: Experimental Sarcoma
Experimentally induced neoplasms of CONNECTIVE TISSUE in animals to provide a model for studying human SARCOMA.
Identifier: DOID:9005474
Synonyms: EHS Tumor; Engelbreth-Holm-Swarm Sarcoma; Experimental Sarcomas; Jensen Sarcoma
Parent terms: is a sarcoma; is a Experimental Neoplasms
Child terms with annotated genes: Avian Sarcoma (1); Sarcoma, Yoshida (1)
